# RP11-304L19.3

Organism: Homo sapiens
Source: miEAA, NPInter mature

microRNAs (1):
hsa-miR-106a-3p
